Disease: Rhabdomyosarcoma, Alveolar
Species: Homo sapiens
Database: Comparative Toxicogenomics Database
Identifier: MESH:D018232

Marker or mechanism genes (5):
- FOXO1 (forkhead box O1): OMIM 268220
- PAX3 (paired box 3): OMIM 268220
- PAX7 (paired box 7): OMIM 268220
- TP73 (tumor protein p73): PMID 21245298
- WWTR1 (WW domain containing transcription regulator 1): PMID 31494105
